Organism: Homo sapiens
Source: Enrichr library Reactome Pathways 2024
Set type: genes taking part in a curated pathway
Resource: https://reactome.org/download-data

Genes (9):
BOTA, HA-33, HA17, HA70, NTNHA, SNAP25, SV2A, SV2B, SV2C

Set: Toxicity Of Botulinum Toxin Type A (botA)
